# Plasma membrane calcium transporting p-atpases (ATPIIB)

Organism: Drosophila melanogaster
Source: FlyBase gene groups

Members (1):
- PMCA (plasma membrane calcium ATPase)

Identifier: FBgg0000719
Parent terms: subgroup of P-type atpase transporters (P-TMT); subgroup of P-type atpases (P-ATPASE)
